# DMTF1 (cyclin D binding myb like transcription factor 1)

Organism: Homo sapiens
Source: ChEA3 tissue library, fibroblast
Content: genes co-expressed with the factor in samples of this tissue

Co-expressed genes (300):
MYSM1, JMJD1C, POGZ, UBN2, DDX17, RBM26, BPTF, GPATCH2L, SMG1, DICER1, NKTR, GRK3, SF3B1, POU2F1, SETD5, HELZ, ZNF532, UBR5, ZBTB37, KDM5B, BRAF, FNBP1L, OGA, SECISBP2, OGT,
ANKRD17, TET1, YTHDC1, MLLT10, NSD1, INTU, KMT2A, FNBP4, LRBA, TNRC6A, BCLAF1, NPIPB3, ALMS1, ZNF280D, PHF3, KIAA1328, NLK, HAPSTR1, SMG1P1, MGA, TIGD1, WNK3, ARFGEF1, SHPRH, NOPCHAP1,
BRWD1, BLOC1S6, BTAF1, KDM6A, RMND5A, ABI2, ZDBF2, KMT2C, NF1, MBTD1, MYEF2, TMEM45A, ATF7IP, TCERG1, RFX7, LRIG2, SEPTIN3, NSUN5P1, RSRC2, TUT4, EP300, CREB1, ZBTB39, ZNF562, BAZ2B,
MIPOL1, MED13, LRP6, ADAM22, TCEAL2, CHD7, ESRP1, KANSL1, ZNF207, BMS1P1, KPNA5, STRBP, MATR3, MTX3, BIRC6, HNRNPDL, ATAD2B, TNKS, CHD2, CREBZF, NANOG, PIK3C2A, CCNT2, LIN28B, TBC1D8B,
FUBP1, ZMYM2, WSB1, TJP1, NUFIP2, PCDH11X, RBM33, DDHD1, RBM39, USP9X, INPP5F, TAOK1, RIMKLB, FTO, MYO5C, NR6A1, RGPD6, ZNF117, TSSC2, PREX2, B3GAT1, HLA-DPB2, CCND2, CCDC14, PCM1,
ZNF121, EIF4EBP2, USP44, PRRC2C, GABRB3, FAT3, INTS2, EPB41L4A, FAM169A, ZKSCAN8, NAIP, SACK1F, AFDN, MAPK6, ZBTB44, PRKX, HEATR5B, ARL5B, RBM12B, RP11-255H23.2, PRR14L, NELL2, SETDB1, FRK, L1TD1,
LUC7L3, ATM, DST, PDE7A, ZNF776, MORC4, USF3, CEP350, ZNF418, EPB41, FGFR2, FAM241A, ATCAY, FSIP2, WDFY3, ERVW-1, SLC38A1, ZSCAN30, PTPN4, SETD2, DCP2, KHDC4, RABGAP1L, PLEKHH1, WDR27,
TRIM24, CRIPTO, NFAT5, CBL, RANBP2, TEX15, BRWD3, ZNF462, ARHGEF9, FEM1B, MIER3, ADCY1, JARID2, PLCH1, ADGRV1, TIA1, DDX18, PARP8, HERC2P9, LCOR, NBEA, ZNF43, PROM1, SCAF8, ZNF141,
PHF21B, CHD6, BOD1L1, CACHD1, SYT2, SRSF5, SRSF11, PRKAB2, RP11-520B13.8, GRIP1, BLTP1, UTRN, QSER1, ZNF609, APC, HOMER1, CDS1, GABBR1, TRIM71, ASH1L, RBM12, ZNF195, TRIM52, SFT2D2, NSD3,
WDR35, KCNB1, TOP2B, PARGP1, TAS2R3, CLASP1, VWDE, CRIP3, CH17-472G23.4, TET2, PPM1E, GPBP1L1, RRN3P1, NKAIN1, ZNF850, RIMS2, FAM228B, PRP4K, SBF2, PHC3, DYRK2, AFF1, PTBP3, MBD5, B3GALT5,
ZFP42, ADD2, RP5-1155K23.4, ZNF678, CEP85L, ZNF711, L2HGDH, SYN2, PKP4, ZNF587, TERF1, RYR2, ADGRG2, NEDD4, MAL2, ZNF525, CCDC125, ATP8A1, LEMD1, ADAMTSL3, HOOK1, RPAP2, ASTN2, CCDC88A, CECR2,
DGKK, IGF2BP1, AASS, CXADR, PCDHAC1, SFPQ, REL, SP4, ZNF254, TPR, PNN, B4GALNT2, P2RY1, LRRC8B, ARHGAP5, SLFN13, HELB, TMEM182, PUM1, DENND11, CBX5, NAP1L2, CAMKV, ACVR2B, ZNF217
